Blautia hansenii: curated Gene Ontology annotations
Source: UniProt-GOA
Evidence codes: ISS sequence or structural similarity

defense response to Gram-positive bacterium (biological process, GO:0050830)
- rumA1 (Ruminococcin-A): involved in, ISS

positive regulation of biosynthetic process of antibacterial peptides active against Gram-positive bacteria (biological process, GO:0006965)
- rumA1: involved in, ISS

extracellular region (cellular component, GO:0005576)
- rumA1: located in, ISS
